Disease: peripartum cardiomyopathy
Species: Danio rerio
Database: Alliance of Genome Resources disease annotations
Description: A dilated cardiomyopathy that is characterized by a weakness of the heart muscle that begins sometime during the final month of pregnancy through about five months after delivery.
Identifier: DOID:9997
Synonyms: antepartum peripartum cardiomyopathy; postpartum peripartum cardiomyopathy
Parent terms: is a dilated cardiomyopathy
Evidence codes: IEA electronic annotation

Associated genes (1):
- stat3 (signal transducer and activator of transcription 3 (acute-phase response factor)): implicated via orthology, IEA based on Stat3 (Mmu)
